Organism: Rattus norvegicus
Source: Reactome, Enrichment Map gene sets
Note: members projected from human orthologs

Genes (4):
Rad51, Fignl1, Firrm, Dmc1

Pathway: Meiosis
Identifier: 10187197
